Organism: Mus musculus
Source: Mouse Genome Informatics, Mammalian Phenotype annotations of single-gene genotypes

Genes whose perturbation gives this phenotype (9):
- Tcf7l1 (transcription factor 7 like 1 (T cell specific, HMG box)): Tcf7l1<tm1.1Bjme>/Tcf7l1<tm1.1Bjme> PMID:22573616
- Fmn1 (formin 1): Fmn1<em1Zllr>/Fmn1<em2Zllr> PMID:34548488
- Lrp6 (low density lipoprotein receptor-related protein 6): Lrp6<Gt(Ex187)Byg>/Lrp6<Gt(Ex187)Byg> PMID:11029008; Lrp6<tm1.2Cjz>/Lrp6<tm1.2Cjz> PMID:19653321
- Baiap2 (brain-specific angiogenesis inhibitor 1-associated protein 2): Baiap2<Gt(XG757)Byg>/Baiap2<Gt(XG757)Byg> PMID:28067313
- Rgsc570: Rgsc570/Rgsc570<+>
- Ift140 (intraflagellar transport 140): Ift140<cauli>/Ift140<cauli> PMID:23469164
- Prdm1 (PR domain containing 1, with ZNF domain): Prdm1<tm1.1Clme>/Prdm1<tm1.1Liz> PMID:19737919
- vsd: vsd/vsd PMID:15548583
- Porcn (porcupine O-acyltransferase): Porcn<tm1.2Lcm>/Porcn<tm1.2Lcm> PMID:25451153

Phenotype: forelimb oligodactyly
congenital condition in which some digits or parts of digits are missing from the autopods of the forelimbs
Identifier: MP:0014280
Parent terms: is a oligodactyly
